Organism: Mus musculus
Source: miEAA, NPInter mature

microRNAs (4):
- mmu-miR-302a-3p
- mmu-miR-302b-3p
- mmu-miR-302d-3p
- mmu-miR-466l-3p

microRNA set: Aff4
